Organism: Homo sapiens
Source: PTMsigDB
Category: kinase substrate sites from in vitro kinase-to-phosphosite screens

Substrates and sites (68):
- TRIP6 (thyroid hormone receptor interactor 6): Y123
- UFD1 (ubiquitin recognition factor in ER associated degradation 1): Y261
- CTNND1 (catenin delta 1): Y257; Y334; Y335
- ANKHD1 (ankyrin repeat and KH domain containing 1): Y1269
- PMM2 (phosphomannomutase 2): Y64; Y66
- FLNA (filamin A): Y1308
- SPTBN1 (spectrin beta, non-erythrocytic 1): Y493; Y1730
- SCYL1 (SCY1 like pseudokinase 1): Y624
- TUFM (Tu translation elongation factor, mitochondrial): Y246
- SPART (spartin): Y628
- NOAZFP (nucleolar atypical zinc finger): Y315
- RPS10 (ribosomal protein S10): Y82
- EIF3C (eukaryotic translation initiation factor 3 subunit C): Y148
- HNRNPU (heterogeneous nuclear ribonucleoprotein U): Y783; Y506
- RFC2 (replication factor C subunit 2): Y34
- BID (BH3 interacting domain death agonist): Y100
- HNRNPR (heterogeneous nuclear ribonucleoprotein R): Y431
- ADD3 (adducin 3): Y389
- GSTP1 (glutathione S-transferase pi 1): Y64
- DSP (desmoplakin): Y56
- RBM17 (RNA binding motif protein 17): Y214; Y194
- ACTN1 (actinin alpha 1): Y511
- NIBAN1 (niban apoptosis regulator 1): Y132
- BAG3 (BAG cochaperone 3): Y86; Y93
- PDLIM5 (PDZ and LIM domain 5): Y144; Y148
- TBL1XR1 (TBL1X/Y related 1): Y446
- BAIAP2L1 (BAR/IMD domain containing adaptor protein 2 like 1): Y380
- HDLBP (high density lipoprotein binding protein): Y40
- ANXA3 (annexin A3): Y15
- CAP1 (cyclase associated actin cytoskeleton regulatory protein 1): Y43
- PLEKHA5 (pleckstrin homology domain containing A5): Y328
- ECD (ecdysoneless cell cycle regulator): Y405
- SPTLC2 (serine palmitoyltransferase long chain base subunit 2): Y557
- RPAP3 (RNA polymerase II associated protein 3): Y90
- DYNC1LI2 (dynein cytoplasmic 1 light intermediate chain 2): Y107
- RBM3 (RNA binding motif protein 3): Y117; Y118
- EML4 (EMAP like 4): Y226
- OTULIN (OTU deubiquitinase with linear linkage specificity): Y56
- COPA (coat protein complex I subunit alpha): Y249
- PCBP1 (poly(rC) binding protein 1): Y183
- TXNRD1 (thioredoxin reductase 1): Y277
- DIDO1 (death inducer-obliterator 1): Y1700
- ROBO1 (roundabout guidance receptor 1): Y1014
- MTPN (myotrophin): Y21
- CCDC86 (coiled-coil domain containing 86): Y109
- EPRS1 (glutamyl-prolyl-tRNA synthetase 1): Y950
- SF3B2 (splicing factor 3b subunit 2): Y371
- SUGT1 (SGT1 assembly cochaperone of MIS12 kinetochore complex): Y245
- COPB2 (coat protein complex I subunit beta 2): Y765
- EIF5A (eukaryotic translation initiation factor 5A): Y69
- CAPZB (capping actin protein of muscle Z-line subunit beta): Y232
- ELAVL1 (ELAV like RNA binding protein 1): Y109
- CRCP (CGRP receptor component): Y47
- NFKB1 (nuclear factor kappa B subunit 1): Y60
- PSMD9 (proteasome 26S subunit, non-ATPase 9): Y41
- ANXA2 (annexin A2): Y30
- KIF14 (kinesin family member 14): Y1626
- AMPD2 (adenosine monophosphate deaminase 2): Y64
- TNS1 (tensin 1): Y796; Y798
- HSPB1 (heat shock protein family B (small) member 1): Y23
- ACTN4 (actinin alpha 4): Y265
- MYO1E (myosin IE): Y950
- RIPK1 (receptor interacting serine/threonine kinase 1): Y341; Y380
- RPL27 (ribosomal protein L27): Y49
- EIF3A (eukaryotic translation initiation factor 3 subunit A): Y32
- HSP90B1 (heat shock protein 90 beta family member 1): Y677
- RPSA (ribosomal protein SA): Y156
- PSMC5 (proteasome 26S subunit, ATPase 5): Y113

Kinase: TEK (TEK receptor tyrosine kinase)
